Buserelin acetate
Homo sapiens, DSigDB

Evidence: text mining of abstracts

Genes named with it (3):
- PTGS1 (prostaglandin-endoperoxide synthase 1): PMID 22592497, 22592497, 22592497, 20961724, 20961724
- SCN5A (sodium voltage-gated channel alpha subunit 5): PMID 22427771, 21647639, 23753114, 23107494, 22422777
- SIL1 (SIL1 nucleotide exchange factor): PMID 20487533, 24191889, 20961724, 20236028, 20880984
